Fanconi-Bickel Syndrome
Homo sapiens, DisGeNET, all sources

UMLS: C3495427
Class: Disease or Syndrome

Score 0.3 or more (4):
- SLC2A2 (solute carrier family 2 member 2)
- EHHADH (enoyl-CoA hydratase and 3-hydroxyacyl CoA dehydrogenase)
- GPX3 (glutathione peroxidase 3)
- SLC34A1 (solute carrier family 34 member 1)

Score below 0.1, mostly text-mined (11):
FBXO8, FBRS, AGT, BTD, FGF4, HNF4A, PML, SLC5A1, SLC5A2, ABCC8, AGPAT2
